monoatomic anion:sodium symporter activity
Rattus norvegicus, Gene Ontology annotations

Enables the transfer of a solute or solutes from one side of a membrane to the other according to the reaction: monoatomic anion(out) + Na+(out) = monoatomic anion(in) + Na+(in).

Identifier: GO:0015373
Parent terms: is a monoatomic anion:monoatomic cation symporter activity; is a solute:sodium symporter activity
Child terms with annotated genes: sodium:iodide symporter activity (1); sodium:chloride symporter activity (17)
Aspect: molecular function
Evidence codes: IDA direct assay; ISO sequence orthology

Genes annotated directly (2):
- Slc13a1 (solute carrier family 13 member 1): enables, IDA PMID:8175644
- Slc5a5 (solute carrier family 5 member 5): enables, ISO

Further genes annotated to more specific terms (17):
- Slc12a1 (solute carrier family 12 member 1)
- Slc12a2 (solute carrier family 12 member 2)
- Slc12a3 (solute carrier family 12 member 3)
- Slc18a1 (solute carrier family 18 member A1)
- Slc18a2 (solute carrier family 18 member A2)
- Slc22a1 (solute carrier family 22 member 1)
- Slc22a3 (solute carrier family 22 member 3)
- Slc6a1 (solute carrier family 6 member 1)
- Slc6a11 (solute carrier family 6 member 11)
- Slc6a12 (solute carrier family 6 member 12)
- Slc6a13 (solute carrier family 6 member 13)
- Slc6a18 (solute carrier family 6 member 18)
- Slc6a2 (solute carrier family 6 member 2)
- Slc6a3 (solute carrier family 6 member 3)
- Slc6a4 (solute carrier family 6 member 4)
- Slc6a6 (solute carrier family 6 member 6)
- Slc6a8 (solute carrier family 6 member 8)
